Organism: Homo sapiens
Source: ChEA3 tissue library, fibroblast
Content: genes co-expressed with the factor in samples of this tissue

Co-expressed genes (300):
BIRC6, MGA, SBF2, UBR5, ZC3H6, CLASP2, APC, HAPSTR1, DST, BRWD1, MYT1L, LRIG2, HERC1, TBC1D8B, DICER1, KPNA5, ZNF776, NOPCHAP1, KIAA1328, SRGAP3, SPG11, FAT3, MATR3, BLOC1S6, TMEM45A,
MGAT4C, NRSN1, TAOK1, BLTP1, TET2, CEP85L, GPRIN3, PHF3, RALGAPA1, MIPOL1, KIF5C, WDFY3, KMT2A, RUFY3, FRK, PCDHAC1, ZNF91, CSRNP3, KMT2C, KIDINS220, R3HDM2P1, RGPD5, RBM15, MED13, RANBP2,
SMG1P1, ZNF329, ZDBF2, SYNE1, IGF1, TNRC6B, DCLK1, TTBK1, ALMS1, NBEA, INTU, RLIM, KDM5B, GRM5, FTO, MORC4, ZNF844, CAMK4, NEDD4, CNTN1, ASTN2, CAND1, PPM1L, SCAF8, RLF,
LRBA, KIF1A, ZNF8, KIF1B, FOXK1, DDX6, CEP350, BCL2L1, CELF1, FAM241A, AGO3, AVL9, PIK3R1, ASH1L, SF3B1, LMTK2, XPR1, NSD1, HELZ, ZNF445, ZNF609, FRRS1L, TMOD2, UNC80, NCAM2,
RPAP2, FBXW7, PCDHA4, SYP, KCNB1, ATAD2B, CCDC125, FEM1B, SPTBN1, MYCBP2, SFT2D2, ANKRD17, HECTD1, ADAMTSL3, SMG1, FSIP2, MBD5, TIGD1, HSPA4L, CRY2, HELB, SNAP25, SEPTIN3, VAV3, REV3L,
DPY19L2P2, ARFGEF1, REL, AC012078.2, UBN2, HLF, SCAMP5, DOCK3, L2HGDH, MYLK3, IRGQ, GRK3, ZNF562, GPATCH2L, ZNF587, FAM228B, DUSP26, RIMBP2, RRAGD, ATM, WAC, SMG1P3, ATP8A1, SMAD2, TRIM9,
LNPEP, CHD8, ZNF264, PCSK1N, PLEKHA5, CHD2, ABCD2, ERVW-1, POMK, CCNL2P1, ATP9B, SECISBP2L, AEN, ZNF292, PEG10, RMND5A, ZMYM2, VPS13C, CYFIP2, RORA, PUM1, SHPRH, DDHD1, ADCY1, UTRN,
NCOA1, NUFIP2, ATF7IP, SNAP91, JMJD1C, ZNF280D, RC3H2, ZNF382, PTPN4, SLC8A3, KRTAP5-2, WDPCP, MAPKAPK5, USP33, ARHGEF9, CFAP54, SCRT1, HECTD4, SCAND2P, TCF20, NAP1L2, B4GALNT2, ZNF274, NF1, LCOR,
TMEM182, VPS13D, CYSLTR1, ARHGEF12, DDX17, ASB3, AKAP9, PHC3, ADGRB3, PGM5P2, DYRK1A, RARB, ZNF506, SYT1, SULT1B1, ATCAY, RC3H1, ACOT11, PANK3, ZNF543, TNKS, ATRNL1, GIGYF2, RPS6KA5, DPYSL5,
TAF8, KLRD1, HDAC9, MDM4, STK33, PPP2R2B, GRIA2, BAZ2B, BRAF, HLA-DQA1, FBXL21P, DUSP8, NEK4, DNM1P51, TMEM212, AP000769.1, TSSC2, MYO9A, SP4, CHD9, SACK1F, ODF2L, ADAM22, SLC4A10, RP11-10O17.1,
ROBO1, ZFR, ORC4, NSG2, CTNNA2, RRM2B, DLG2, COL25A1, TULP4, RSRC2, SFPQ, C15orf40, INPP5B, SCD5, GTPBP1, GOLGA2P7, FAM221A, DOP1A, TEX15, ZNF121, KYNU, ZNF519, CTD-2554C21.2, AFG2A, ZNF850,
NRXN1, HOMER1, METTL2B, STAC2, ZNF471, PARP15, LRP1B, ANK2, OLFM3, NRXN2, ZNF460, CCSER1, ZNF793, ZNF772, TCF4, DLX2, SLC8A1, EYS, RGPD8, TET1, ZC3H11D, KIAA0513, PCM1, ATP10B, PHLPP1

Transcription factor: ZBTB37 (zinc finger and BTB domain containing 37)
